CUL7 (Homo sapiens): relations recorded in MSigDB transcription factor motif sets

CUL7 has its expression controlled by ELK1; GABPA; GABPB2; MAZ; REPIN1; TFAP4.